# voltage-gated monoatomic anion channel activity

Organism: Drosophila melanogaster
Source: Gene Ontology annotations
Aspect: molecular function
Evidence codes: IBA biological aspect of ancestor; IDA direct assay; IEA electronic annotation; IGI genetic interaction

Enables the transmembrane transfer of an anion by a voltage-gated channel. An anion is a negatively charged ion. A voltage-gated channel is a channel whose open state is dependent on the voltage across the membrane in which it is embedded.

Genes annotated directly (5):
- CG17139 (uncharacterized protein): enables, IEA
- CG17140 (uncharacterized protein): enables, IEA; IBA
- GPHR (Golgi pH Regulator): enables, IGI with UniProtKB:B7ZAQ6 PMID:24357227; IBA
- porin (porin): enables, IDA PMID:14695259; IDA (part of mitochondrial transmembrane transport) PMID:15054101; IEA; IBA
- Porin2 (Porin2): enables, IEA; IBA

Further genes annotated to more specific terms (2):
ClC-a, subdued

Identifier: GO:0008308
Parent terms: is a voltage-gated monoatomic ion channel activity; is a monoatomic anion channel activity
Child terms with annotated genes: voltage-gated chloride channel activity (2)
